# regulation of cytoplasmic translational fidelity

Organism: Rattus norvegicus
Source: Gene Ontology annotations
Aspect: biological process
Evidence codes: IEA electronic annotation; ISO sequence orthology

Any process that modulates the ability of the cytoplasmic translational apparatus to interpret the genetic code.

Genes annotated directly (1):
- Aars1 (alanyl-tRNA synthetase 1): involved in, IEA; ISO

Identifier: GO:0140018
Parent terms: is a regulation of translational fidelity; is a regulation of cytoplasmic translational elongation
